TG(14:0/20:4(5Z,8Z,11Z,14Z)/20:2n6)
Homo sapiens, Harmonizome dataset HMDB Metabolites of Enzymes

Link: http://www.hmdb.ca/metabolites/HMDB42648
Set type: metabolite
Association: protein-metabolite associations by manual literature curation
Measurement: association by literature curation

Genes (34):
- APOA5 (apolipoprotein A5)
- APOB (apolipoprotein B)
- CES1 (carboxylesterase 1)
- APOA1 (apolipoprotein A1)
- CD36 (CD36 molecule (CD36 blood group))
- LIPF (lipase F, gastric type)
- PNLIP (pancreatic lipase)
- SLC27A1 (solute carrier family 27 member 1)
- CPT1A (carnitine palmitoyltransferase 1A)
- LIPA (lipase A, lysosomal acid type)
- CPT2 (carnitine palmitoyltransferase 2)
- DGAT2 (diacylglycerol O-acyltransferase 2)
- CEL (carboxyl ester lipase)
- APOE (apolipoprotein E)
- LIPC (lipase C, hepatic type)
- CETP (cholesteryl ester transfer protein)
- P4HB (prolyl 4-hydroxylase subunit beta)
- MOGAT1 (monoacylglycerol O-acyltransferase 1)
- PNLIPRP1 (pancreatic lipase related protein 1)
- CPT1B (carnitine palmitoyltransferase 1B)
- DGAT1 (diacylglycerol O-acyltransferase 1)
- MOGAT2 (monoacylglycerol O-acyltransferase 2)
- LIPG (lipase G, endothelial type)
- LIPE (lipase E, hormone sensitive type)
- PNPLA3 (patatin like domain 3, 1-acylglycerol-3-phosphate O-acyltransferase)
- PNLIPRP2 (pancreatic lipase related protein 2 (gene/pseudogene))
- LPL (lipoprotein lipase)
- MTTP (microsomal triglyceride transfer protein)
- PLB1 (phospholipase B1)
- PNPLA4 (patatin like domain 4, phospholipase and triacylglycerol lipase)
- APOA4 (apolipoprotein A4)
- MOGAT3 (monoacylglycerol O-acyltransferase 3)
- MGLL (monoglyceride lipase)
- APOC3 (apolipoprotein C3)
